Organism: Homo sapiens
Source: Probes & Drugs

Targets (4):
- CYP2C9 (cytochrome P450 family 2 subfamily C member 9): biochemical pActivity 6.49
- CYP3A4 (cytochrome P450 family 3 subfamily A member 4): biochemical pActivity 6.21
- SCN5A (sodium voltage-gated channel alpha subunit 5): biochemical pActivity 4.36; cellular pActivity 4.36
- SCN9A (sodium voltage-gated channel alpha subunit 9): biochemical pActivity 6.49; cellular pActivity 6.49

Compound: PD190673
